GO term: negative regulation of G protein-coupled receptor internalization
Species: Bos taurus
Database: Gene Ontology annotations
Description: Any process that stops, prevents or reduces the frequency, rate or extent of G protein-coupled receptor internalization.
Identifier: GO:1904021
Synonyms: down regulation of G-protein coupled receptor internalization; down-regulation of G-protein coupled receptor internalization; downregulation of G-protein coupled receptor internalization; negative regulation of G-protein coupled receptor internalization
Parent terms: is a negative regulation of receptor internalization; is a regulation of G protein-coupled receptor internalization
Regulates: negatively regulates G protein-coupled receptor internalization
Aspect: biological process
Evidence codes: IEA electronic annotation

Genes annotated directly (1):
- UBQLN2 (ubiquilin 2): involved in, IEA
